Organism: Homo sapiens
Source: DISEASES (Jensen lab), knowledge channel; confidence from 1 to 5

Genes annotated directly (7):
- ACTB (actin beta): confidence 2, AmyCo
- ACTG1 (actin gamma 1): confidence 2, AmyCo
- CTNNB1 (catenin beta 1): confidence 5, MedlinePlus
- KRT1 (keratin 1): confidence 4, AmyCo
- KRT14 (keratin 14): confidence 4, AmyCo
- KRT5 (keratin 5): confidence 4, AmyCo
- LGALS7 (galectin 7): confidence 2, AmyCo

Term: skin benign neoplasm
A benign proliferation in the skin.
Identifier: DOID:3165
Synonyms: benign neoplasm of skin; benign tumor of skin
Parent terms: is a integumentary system benign neoplasm; is a Skin Neoplasms
Child terms with annotated genes: hair follicle neoplasm (1); seborrheic keratosis (6)
